Organism: Mus musculus
Source: Mouse Genome Informatics, Mammalian Phenotype annotations of single-gene genotypes

Genes whose perturbation gives this phenotype (1):
- Ephb1 (Eph receptor B1): Ephb1<tm1Dgen>/Ephb1<tm1Dgen> PMID:24997765

Phenotype: increased brain external capsule size
larger than the normal physical proportions of the series of white matter fiber tracts in the brain that run between the most lateral segment of the lentiform nucleus and the claustrum
Identifier: MP:0020140
Parent terms: is a abnormal brain external capsule morphology
